Organism: Homo sapiens
Source: Probes & Drugs

Targets (8):
- TSHR (thyroid stimulating hormone receptor): biochemical pActivity 4.6
- KDM4E (lysine demethylase 4E): biochemical pActivity 4.5
- HTT (huntingtin): biochemical pActivity 5.5
- HSD17B10 (hydroxysteroid 17-beta dehydrogenase 10): biochemical pActivity 4.5
- ALDH1A1 (aldehyde dehydrogenase 1 family member A1): biochemical pActivity 4.4
- HPGD (15-hydroxyprostaglandin dehydrogenase): biochemical pActivity 4.6
- L3MBTL1 (L3MBTL histone methyl-lysine binding protein 1): biochemical pActivity 4.55
- USP2 (ubiquitin specific peptidase 2): biochemical pActivity 4.85

Compound: WAY-623556
